Organism: Homo sapiens
Source: Enrichr library lncHUB lncRNA Co-Expression
Set type: genes whose expression correlates most with the named gene across public RNA-seq samples
Resource: https://amp.pharm.mssm.edu/lnchub/

Genes (100):
AGO3 ALMS1 ANKAR ANKRD12 ANKRD36 ANKRD36B ANKRD61 ARID2 ASB14 ASH1L ATAD2B ATRX BAZ2B BDP1 BIRC6 BLTP1 BOD1L1 BRWD1 BTAF1 C11orf65 CASP8AP2 CCDC7 CENPC CEP350 CHD9
CPLANE1 CREB1 ERCC6L2 FNIP1 GCNT7 GDAP2 HELZ HYCC2 INO80D KMT2C LATS1 LCOR LTN1 MAP3K2 MBD5 MGA MON2 MYSM1 N4BP2L2 NHLRC2 NPAT OCLM PHC3 PHIP PIKFYVE
POU5F2 PRP4K PUS7L RAPGEF6 RBM12B RC3H1 RGPD4 RGPD8 RICTOR RIF1 RLIM RO60 SHPRH SMCHD1 SMG1 SON SPDYE1 SPDYE5 STX17 TAS2R13 TAS2R19 TAS2R30 TAS2R50 TNRC6B TYW5
UBN2 USF3 USP34 USP45 VPS13A VPS13B VPS13C XRN1 ZBED6 ZBTB37 ZNF141 ZNF292 ZNF417 ZNF451 ZNF460 ZNF484 ZNF518A ZNF573 ZNF654 ZNF782 ZNF800 ZNF805 ZNF808 ZNF81 ZNF852

Set: ZNF451-AS1
